# Osteolysis syndrome recessive

Organism: Homo sapiens
Source: Enrichr library Rare Diseases AutoRIF Gene Lists
Set type: genes associated with a disease
Resource: https://amp.pharm.mssm.edu/geneshot/

Genes (20):
AFM ANTXR2 BANF1 CTSC DLL3 EVC EVC2 JAG1 LMNA MMP14 MMP2 NOTCH1 NOTCH2 NOTCH3 PSTPIP1 PSTPIP2 STAR TIMP2 TNFRSF11B ZMPSTE24
